Organism: Homo sapiens
Source: Harmonizome dataset GeneSigDB Published Gene Signatures
Set type: PubMedID
Association: gene-PubMedID associations by PubMedID of publication reporting gene signature
Measurement: association by data aggregation

Genes (42):
- HAS3 (hyaluronan synthase 3)
- TUBB6 (tubulin beta 6 class V)
- TPM1 (tropomyosin 1)
- CCNA2 (cyclin A2)
- FGFR2 (fibroblast growth factor receptor 2)
- FADS3 (fatty acid desaturase 3)
- PAWR (pro-apoptotic WT1 regulator)
- TUFT1 (tuftelin 1)
- SDC2 (syndecan 2)
- MFAP5 (microfibril associated protein 5)
- COL1A1 (collagen type I alpha 1 chain)
- SLC2A4RG (SLC2A4 regulator)
- CCNB2 (cyclin B2)
- CDC42EP3 (CDC42 effector protein 3)
- GPC4 (glypican 4)
- PDGFA (platelet derived growth factor subunit A)
- VIM (vimentin)
- DNAAF4 (dynein axonemal assembly factor 4)
- CALD1 (caldesmon 1)
- LYPLAL1 (lysophospholipase like 1)
- GYS1 (glycogen synthase 1)
- SYNPO2 (synaptopodin 2)
- PDLIM7 (PDZ and LIM domain 7)
- COL8A2 (collagen type VIII alpha 2 chain)
- LMOD1 (leiomodin 1)
- COL11A1 (collagen type XI alpha 1 chain)
- TPM2 (tropomyosin 2)
- MYL9 (myosin light chain 9)
- MXRA5 (matrix remodeling associated 5)
- MGLL (monoglyceride lipase)
- GREM2 (gremlin 2, DAN family BMP antagonist)
- FLNA (filamin A)
- MEST (mesoderm specific transcript)
- IGFBP7 (insulin like growth factor binding protein 7)
- ECM2 (extracellular matrix protein 2)
- SPHAR
- MEF2A (myocyte enhancer factor 2A)
- TPX2 (TPX2 microtubule nucleation factor)
- TUBB3 (tubulin beta 3 class III)
- HAPLN1 (hyaluronan and proteoglycan link protein 1)
- CSPG4 (chondroitin sulfate proteoglycan 4)
- BGN (biglycan)

Set: 18405367-Table2b
Study: PMID:18405367
Link: http://genesigdb.org/genesigdb/signaturedetail.jsp?signatureId=18405367-Table2b
